# ubiquitin ligase activator activity (GO:1990757)

Organism: Mus musculus
Source: miEAA, GO Annotations indirect mature

microRNAs (22):
mmu-miR-1894-5p, mmu-miR-3473c, mmu-miR-466m-5p, mmu-miR-15a-5p, mmu-miR-503-5p, mmu-miR-343, mmu-miR-466j, mmu-miR-1912-3p, mmu-miR-495-3p, mmu-miR-5127, mmu-miR-1192, mmu-miR-466h-5p, mmu-miR-3057-3p, mmu-miR-222-3p, mmu-miR-532-3p, mmu-miR-221-3p, mmu-miR-150-5p, mmu-miR-466n-5p, mmu-miR-669m-5p, mmu-miR-223-3p, mmu-miR-188-3p, mmu-miR-466g
